# TG(20:3(5Z,8Z,11Z)/20:5(5Z,8Z,11Z,14Z,17Z)/22:6(4Z,7Z,10Z,13Z,16Z,19Z))

Organism: Homo sapiens
Source: Harmonizome dataset HMDB Metabolites of Enzymes
Set type: metabolite
Association: protein-metabolite associations by manual literature curation
Measurement: association by literature curation

Genes (34):
- PNLIP (pancreatic lipase)
- SLC27A1 (solute carrier family 27 member 1)
- LIPE (lipase E, hormone sensitive type)
- CES1 (carboxylesterase 1)
- PNLIPRP1 (pancreatic lipase related protein 1)
- APOC3 (apolipoprotein C3)
- CETP (cholesteryl ester transfer protein)
- CEL (carboxyl ester lipase)
- P4HB (prolyl 4-hydroxylase subunit beta)
- MTTP (microsomal triglyceride transfer protein)
- LIPG (lipase G, endothelial type)
- DGAT2 (diacylglycerol O-acyltransferase 2)
- PNPLA4 (patatin like domain 4, phospholipase and triacylglycerol lipase)
- APOA5 (apolipoprotein A5)
- PLB1 (phospholipase B1)
- LIPA (lipase A, lysosomal acid type)
- LPL (lipoprotein lipase)
- CPT2 (carnitine palmitoyltransferase 2)
- MOGAT1 (monoacylglycerol O-acyltransferase 1)
- PNPLA3 (patatin like domain 3, 1-acylglycerol-3-phosphate O-acyltransferase)
- MOGAT3 (monoacylglycerol O-acyltransferase 3)
- LIPC (lipase C, hepatic type)
- PNLIPRP2 (pancreatic lipase related protein 2 (gene/pseudogene))
- LIPF (lipase F, gastric type)
- MGLL (monoglyceride lipase)
- DGAT1 (diacylglycerol O-acyltransferase 1)
- APOA4 (apolipoprotein A4)
- CPT1B (carnitine palmitoyltransferase 1B)
- CD36 (CD36 molecule (CD36 blood group))
- APOE (apolipoprotein E)
- MOGAT2 (monoacylglycerol O-acyltransferase 2)
- APOB (apolipoprotein B)
- CPT1A (carnitine palmitoyltransferase 1A)
- APOA1 (apolipoprotein A1)

Link: http://www.hmdb.ca/metabolites/HMDB51353
